# immune complex clearance

Organism: Homo sapiens
Source: Gene Ontology annotations
Aspect: biological process
Evidence codes: IEA electronic annotation; IGI genetic interaction; ISS sequence or structural similarity

A process directed at removing immune complexes from the body. Immune complexes are clusters of antibodies bound to antigen, to which complement may also be fixed, and which may precipitate or remain in solution.

Genes annotated directly (2):
- CLU (clusterin): involved in, ISS; IEA
- CR1 (complement C3b/C4b receptor 1 (Knops blood group)): acts upstream of or within, IGI with MGI:MGI:88385 (has input MGI:MGI:88385) PMID:20702729

Further genes annotated to more specific terms (1):
FCGR2B

Identifier: GO:0002434
Parent terms: is a immune effector process
Child terms with annotated genes: immune complex clearance by erythrocytes (1); immune complex clearance by monocytes and macrophages (1)
